Asparagine N-linked glycosylation
Rattus norvegicus, Reactome, Enrichment Map gene sets

Identifier: R-RNO-446203.1
Note: members projected from human orthologs

Genes (248):
AABR07059877.1, Actr10, Actr1a, Alg1, Alg12, Alg13, Alg14, Alg2, Alg3, Alg5, Alg6, Alg8, Alg9, Amdhd2, Amfr, Ank1, Ankrd28, Arcn1, Areg, Arf1, Arf3, Arf4, Arf5, Arfgap1, Arfgap2,
Arfgap3, Asgr1, Asgr2, B4galnt2, B4galt2, B4galt3, B4galt4, B4galt5, B4galt6, Bet1, Bet1l, Calr, Canx, Capza1, Capza2, Capza3, Capzb, Cd55, Cd59b, Chst10, Cmas, Cnih1, Cnih2, Cnih3, Cog1,
Cog2, Cog3, Cog4, Cog5, Cog6, Cog7, Cog8, Col7a1, Copa, Copb1, Copb2, Cope, Copg1, Copg2, Copz1, Copz2, Csnk1d, Ctsa, Ctsc, Ctsz, Dctn1, Dctn2, Dctn3l1, Dctn4, Dctn5,
Dctn6, Derl1, Dhdds, Dhrsx, Dolk, Dolpp1, Dpagt1, Dpm1, Dpm2, Dpm3, Dync1h1, Dync1i1, Dync1i2, Dync1li1, Dync1li2, Dynll1, Dynll2, Engase, F8, Fcsk, Folr1, Fpgt, Fuca1, Fuom, Fut8,
Gbf1, Gfpt1, Gfpt2, Gfus, Glb1, Gmds, Gmppa, Gmppb, Gne, Golga2, Golgb1, Gorasp1, Gosr1, Gosr2, Gria1, Hk1, Ins1, Kdelr1, Kdelr2, Kdelr3, Lman1, Lman1l, Lman2, LOC100909916, Man1a1,
Man1a2, Man1c1, Man2a1, Man2a2, Manea, Mcfd2, Mgat1, Mgat2, Mgat3, Mgat4a, Mgat4b, Mgat4c, Mgat5, Mia2, Mia3, Mpdu1, Mpi, Mvd, Nagk, Nanp, Nans, Napa, Napb, Napg, Neu1,
Neu2, Neu3, Neu4, Ngly1, Npl, Nsf, Nudt14, Nus1, Pdia3, Pgm3, Pmm1, Pmm2, Ppp6c, Ppp6r3, Preb, Psmc1, Rab1a, Rab1b, Rad23b, Renbp, Rps27a, Sar1b, Scfd1, Sec13, Sec16a,
Sec16b, Sec22a, Sec22b, Sec22c, Sec23a, Sec23ip, Sec24a, Sec24b, Sec24c, Sec24d, Sec31a, Sec31b, Serpina1, Slc35a1, Slc35c1, Spta1, Sptan1, Sptb, Sptbn1, Sptbn2, Sptbn4, Sptbn5, Srd5a3, St3gal1, St3gal2,
St3gal3, St3gal4, St3gal5, St3gal6, St6gal1, St6gal2, St6galnac1, St6galnac2, St6galnac3, St6galnac4, St6galnac5, St6galnac6, St8sia1, St8sia2, St8sia3, St8sia4, St8sia5, St8sia6, Stx17, Stx5, Tbc1d20, Tfg, Tgfa, Tmed10, Tmed2,
Tmed3, Tmed7, Tmed9, Tmem115, Trappc1, Trappc10, Trappc2, Trappc2l, Trappc3, Trappc4, Trappc5, Trappc6a, Trappc6b, Trappc9, Uap1, Ubb, Ubbl1, Ubc, Ubxn1, Umod, Uso1, Vcp, Ykt6
